Organism: Homo sapiens
Source: Harmonizome dataset PFOCR Pathway Figure Associations 2023
Set type: pathway

Genes (7):
USP9X, PPM1A, NODAL, SMAD4, RANBP3, SMAD2, FOXH1

Gene set: PMC2773646__F1
Nodal signaling pathway (Pathway Figure Optical Character Recognition, )
Study: PMC2773646
Link: https://pfocr.wikipathways.org/figures/PMC2773646__F1.html
